Organism: Homo sapiens
Source: Enrichr library PFOCR Pathways 2023
Set type: genes read from a pathway figure of a published paper
Resource: https://pfocr.wikipathways.org/

Genes (11):
BAD, CDC37, GDF15, GRB2, ILK, MTOR, NANOG, PTEN, RHEB, TSC1, TSC2

Set: PMC3932036 F5
Study: PMC3932036
